Compound: I-BOP
Species: Homo sapiens
Database: Probes & Drugs

Targets (5):
- PTGER2 (prostaglandin E receptor 2): biochemical pActivity 6.66
- PTGER3 (prostaglandin E receptor 3): biochemical pActivity 7.0
- PTGFR (prostaglandin F receptor): biochemical pActivity 7.0
- TBXA2R (thromboxane A2 receptor): biochemical pActivity 8.43
- TBXAS1 (thromboxane A synthase 1): biochemical pActivity 9.25
